Organism: Mus musculus
Source: Alliance of Genome Resources curated wild-type expression
Aspect: anatomical structure

Genes expressed here (42):
- Sh3rf1 (SH3 domain containing ring finger 1): (TS27, RNA in situ)
- Baz2a (bromodomain adjacent to zinc finger domain, 2A): (TS23, RNA in situ)
- Hoxa10 (homeobox A10): (TS23, RNA in situ)
- Bach2 (BTB and CNC homology, basic leucine zipper transcription factor 2): (TS23, RNA in situ)
- Sema5a (sema domain, seven thrombospondin repeats (type 1 and type 1-like), transmembrane domain (TM) and short cytoplasmic domain, (semaphorin) 5A): (TS23, RNA in situ)
- Sox9 (SRY (sex determining region Y)-box 9): (TS27, immunohistochemistry); (TS23, immunohistochemistry) PMID:29449451; 2 more
- Myc (Myc proto-oncogene, bHLH transcription factor): (TS23, RNA in situ)
- Pou3f3 (POU domain, class 3, transcription factor 3): (TS23, immunohistochemistry) PMID:29449451; (TS27, RNA in situ); 2 more
- Cbln4 (cerebellin 4 precursor protein): (TS23, RNA in situ)
- Ccdc86 (coiled-coil domain containing 86): (TS23, RNA in situ)
- Hnf4a (hepatic nuclear factor 4, alpha): (TS23, RNA in situ)
- Pax8 (paired box 8): (TS23, RNA in situ); (TS23, immunohistochemistry) PMID:29449451
- Ccnd1 (cyclin D1): (TS23, RNA in situ)
- Ptn (pleiotrophin): (TS23, RNA in situ)
- Gtf3a (general transcription factor III A): (TS27, RNA in situ)
- Etv4 (ets variant 4): (TS23, RNA in situ)
- Gpr176 (G protein-coupled receptor 176): (TS23, RNA in situ)
- Fhl1 (four and a half LIM domains 1): (TS27, RNA in situ)
- Cdh4 (cadherin 4): (TS23, RNA in situ); (TS27, RNA in situ)
- Rnf146 (ring finger protein 146): (TS27, RNA in situ)
- Ano1 (anoctamin 1, calcium activated chloride channel): (TS23, RNA in situ)
- Tes (testin LIM domain protein): (TS23, RNA in situ)
- Sall1 (spalt like transcription factor 1): (TS23, RNA in situ)
- Wfdc2 (WAP four-disulfide core domain 2): (TS23, RNA in situ)
- Dusp6 (dual specificity phosphatase 6): (TS23, RNA in situ)
- Rnf114 (ring finger protein 114): (TS27, RNA in situ)
- Hnf1b (HNF1 homeobox B): (TS23, immunohistochemistry) PMID:29449451; (TS23, RNA in situ)
- Pax2 (paired box 2): (TS23, immunohistochemistry) PMID:29449451
- Elavl1 (ELAV like RNA binding protein 1): (TS23, RNA in situ)
- Emx2 (empty spiracles homeobox 2): (TS23, RNA in situ)
- Crip2 (cysteine rich protein 2): (TS27, RNA in situ)
- Hmgb2 (high mobility group box 2): (TS27, RNA in situ)
- Bmp2 (bone morphogenetic protein 2): (TS23, RNA in situ)
- Slc2a9 (solute carrier family 2 (facilitated glucose transporter), member 9): (TS26, RNA in situ)
- Lef1 (lymphoid enhancer binding factor 1): (TS23, immunohistochemistry) PMID:29449451
- Lhx1 (LIM homeobox protein 1): (TS23, immunohistochemistry) PMID:29449451; (TS27, RNA in situ); 2 more
- Gm3134 (predicted gene 3134): (TS23, RNA in situ)
- Tfap2b (transcription factor AP-2 beta): (TS23, RNA in situ); (TS27, RNA in situ)
- 9230104K21Rik (RIKEN cDNA 9230104K21 gene): (TS23, RNA in situ)
- Rad18 (RAD18 E3 ubiquitin protein ligase): (TS27, RNA in situ)
- Ltbp1 (latent transforming growth factor beta binding protein 1): (TS23, RNA in situ)
- Gata3 (GATA binding protein 3): (TS23, immunohistochemistry) PMID:29449451

Structure: distal segment of s-shaped body
Identifier: EMAPA:27760
Parent terms: part of s-shaped body
